TAS2R5 (Homo sapiens): relations recorded in curated interaction databases

TAS2R5 interacts with CCL4 (IntAct/BioGRID) [PMID 32296183]; RTP2 (IntAct/BioGRID) [PMID 32296183]; SFT2D2 (IntAct/BioGRID) [PMID 32296183]; SLC30A2 (IntAct/BioGRID) [PMID 32296183]; TMEM187 (IntAct/BioGRID) [PMID 32296183]; VAMP5 (IntAct/BioGRID) [PMID 32296183].